Organism: Homo sapiens
Source: Harmonizome dataset HMDB Metabolites of Enzymes
Set type: metabolite
Association: protein-metabolite associations by manual literature curation
Measurement: association by literature curation

Genes (77):
- PLA2G5 (phospholipase A2 group V)
- SCGB1A1 (secretoglobin family 1A member 1)
- BDH1 (3-hydroxybutyrate dehydrogenase 1)
- PLA2G4A (phospholipase A2 group IVA)
- LYPLA2 (lysophospholipase 2)
- CHKA (choline kinase alpha)
- MOGAT2 (monoacylglycerol O-acyltransferase 2)
- ATP11C (ATPase phospholipid transporting 11C (ATP11C blood group))
- PLB1 (phospholipase B1)
- ATP8B4 (ATPase phospholipid transporting 8B4 (putative))
- PITPNM3 (PITPNM family member 3)
- ATP10B (ATPase phospholipid transporting 10B (putative))
- PLSCR3 (phospholipid scramblase 3)
- LPCAT3 (lysophosphatidylcholine acyltransferase 3)
- PLD4 (phospholipase D family member 4)
- LPCAT1 (lysophosphatidylcholine acyltransferase 1)
- PEBP1 (phosphatidylethanolamine binding protein 1)
- APOA5 (apolipoprotein A5)
- SGMS1 (sphingomyelin synthase 1)
- PLA2G12A (phospholipase A2 group XIIA)
- LCAT (lecithin-cholesterol acyltransferase)
- PCYT1B (phosphate cytidylyltransferase 1B, choline)
- PITPNM1 (phosphatidylinositol transfer protein membrane associated 1)
- PLA2G2C (phospholipase A2 group IIC)
- ATP8B2 (ATPase phospholipid transporting 8B2)
- PITPNA (phosphatidylinositol transfer protein alpha)
- ATP11A (ATPase phospholipid transporting 11A)
- LYPLA1 (lysophospholipase 1)
- PLA2G4E (phospholipase A2 group IVE)
- PLD6 (phospholipase D family member 6)
- PCYT1A (phosphate cytidylyltransferase 1A, choline)
- LPCAT2 (lysophosphatidylcholine acyltransferase 2)
- ABCB4 (ATP binding cassette subfamily B member 4)
- PLSCR2 (phospholipid scramblase 2)
- ATP10D (ATPase phospholipid transporting 10D (putative))
- CHPT1 (choline phosphotransferase 1)
- PLA2G6 (phospholipase A2 group VI)
- CEPT1 (choline/ethanolamine phosphotransferase 1)
- PLA2G2A (phospholipase A2 group IIA)
- ATP11B (ATPase phospholipid transporting 11B (putative))
- PTDSS1 (phosphatidylserine synthase 1)
- SGMS2 (sphingomyelin synthase 2)
- PLSCR1 (phospholipid scramblase 1)
- ATP9A (ATPase phospholipid transporting 9A)
- LRAT (lecithin retinol acyltransferase)
- ATP8A1 (ATPase phospholipid transporting 8A1)
- ATP10A (ATPase phospholipid transporting 10A (putative))
- PLA2G4B (phospholipase A2 group IVB)
- CLC (Charcot-Leyden crystal galectin)
- PLA2G2E (phospholipase A2 group IIE)
- PLCD3 (phospholipase C delta 3)
- PLA2G1B (phospholipase A2 group IB)
- PLA2G12B (phospholipase A2 group XIIB)
- PLA2G2D (phospholipase A2 group IID)
- PLA2G2F (phospholipase A2 group IIF)
- ATP8B3 (ATPase phospholipid transporting 8B3)
- PLA2G15 (phospholipase A2 group XV)
- PLA2G3 (phospholipase A2 group III)
- PLA2G4F (phospholipase A2 group IVF)
- PEBP4 (phosphatidylethanolamine binding protein 4)
- PITPNB (phosphatidylinositol transfer protein beta)
- ARFGAP1 (ARF GTPase activating protein 1)
- ATP8A2 (ATPase phospholipid transporting 8A2)
- PEMT (phosphatidylethanolamine N-methyltransferase)
- PLD1 (phospholipase D1)
- PLA2G10 (phospholipase A2 group X)
- ATP8B1 (ATPase phospholipid transporting 8B1)
- PLSCR5 (phospholipid scramblase family member 5)
- PLA2G4C (phospholipase A2 group IVC)
- PCTP (phosphatidylcholine transfer protein)
- PLTP (phospholipid transfer protein)
- PLD3 (phospholipase D family member 3)
- PLD2 (phospholipase D2)
- PLSCR4 (phospholipid scramblase 4)
- PNPLA6 (patatin like domain 6, lysophospholipase)
- PITPNM2 (phosphatidylinositol transfer protein membrane associated 2)
- PLA2G4D (phospholipase A2 group IVD)

Set: PC(20:0/20:4(8Z,11Z,14Z,17Z))
Link: http://www.hmdb.ca/metabolites/HMDB08280
